Organism: Homo sapiens
Source: Enrichr library Rare Diseases GeneRIF ARCHS4 Predictions
Set type: genes associated with a disease
Resource: https://www.ncbi.nlm.nih.gov/gene/about-generif

Genes (200):
ACO1 ACSS2 ADAM9 ADIPOR2 ADM AGPAT2 AIFM2 AKR1C3 ALDOA ANXA11 ANXA2 ANXA4 ANXA5 ARG1 ASL ASPH ATP13A3 ATP6V0E1 ATP8B1 AVPI1 B4GALT1 BAIAP2L1 BCAP31 BLVRB BOLA3
BPI C1R C1S C6orf89 CALU CAPN2 CAST CAV2 CCDC43 CCDC47 CCDC71L CD44 CD59 CD63 CEACAM7 CEMIP CERS2 CFB CIB1 CLDN23 CLMP CMPK1 COLGALT1 COPB2 COPE
COPG1 CPA2 CREG1 CTNNA1 CTRB1 CTSL CYSTM1 DEFA1 DEFA1B DEFA3 DEFB1 DHRS3 DRAM1 EHD2 ELF3 ELL2 EPAS1 EPHX1 ETF1 EVA1A FAM114A1 FKBP9 FNDC3B FTL FUCA2
G0S2 GALNT5 GBA1 GBE1 GNG12 GPX4 GSTO1 GUCD1 HBG1 HDLBP HEXB HIBADH HMOX1 HNF4A IL13RA1 IL1R1 ITGB1 KDELR2 KDELR3 LAMP1 LAPTM4A LGALS1 LMNA LMO7 LRP10
LTF MAPK14 MESP1 MGAT4B MYL12B MYO1C MYO1D MYOF NAGLU NFE2L2 NIBAN2 NNMT NUCB1 OAF OSGIN1 OSMR P4HB PARVA PDXK PGLYRP1 PICALM PLAUR PLP2 PLSCR1 POR
PPIB PPIC PRSS1 PRSS2 PRSS3 PVR PXDC1 RAB5IF RAB9A RDH10 REG1A RER1 RETSAT RHOC RNF128 RP11-452D12.1 RP11-468E2.1 RPN1 RPN2 RRAS RRBP1 S100A10 S100A11 S100A13 S100A16
SDC4 SDF4 SEC13 SEC31A SEC61A1 SERPINA1 SERPINA3 SERPINB6 SERPING1 SGMS2 SIL1 SLC22A4 SLC27A2 SLC31A1 SLC39A14 SLC39A7 SNX33 SNX9 SPR SPSB1 SQOR SQSTM1 SRPRA SRXN1 STBD1
STEAP3 STOM SUCLG2 SURF4 TAX1BP3 TMBIM1 TMBIM6 TMED5 TMED9 TMEM214 TNFRSF12A TNS3 TOM1 TPD52L2 TRAM1 TSPAN4 TSPO TWF1 TWIST2 UGCG UGDH USP40 VASN YIF1A ZDHHC5

Gene set: Shwachman-Diamond syndrome
